positive regulation of DNA-templated transcription, elongation (GO:0032786)
Drosophila melanogaster, FlyEnrichr library GO Biological Process 2018

Set type: genes annotated to a Gene Ontology biological process

Genes (21):
TfIIFbeta, Atu, spt4, Cf2, EloC, dre4, Hand, CG10887, Spt5, Cdk9, Mef2, CG6220, hyx, trx, thoc5, Sbf, EloA, Cdk12, Spt6, fs(1)h, Su(Tpl)
